Organism: Caenorhabditis elegans
Source: WormEnrichr library Coexpression Predicted GO Biological Process 2018
Set type: genes predicted for the term from their co-expression with genes already linked to it

Genes (129):
let-19, arx-3, jnk-1, twk-13, unc-9, lin-39, mvk-1, mpk-1, pros-1, ptl-1, atat-2, mapk-15, daf-5, svh-5, marc-4, rbf-1, npr-3, pde-3, unc-36, sad-1, kin-29, egl-9, hsf-1, snt-4, dyf-6,
apl-1, Y54G11A.9, zag-1, sol-1, gpcp-1, olrn-1, ncx-4, nca-2, madd-4, unc-16, dsh-1, gpa-7, mbk-2, unc-80, csnk-1, bug-1, ace-3, cmd-1, dop-5, gid-2, trk-1, dyn-1, apd-3, sng-1, ags-3,
fos-1, M03C11.1, eat-16, crtc-1, tol-1, marc-5, unc-10, ptb-1, frm-3, ric-3, glc-3, clip-1, daf-19, cdka-1, ckk-1, ark-1, rgs-1, let-607, cpna-5, amt-3, syx-2, gar-2, goa-1, sem-4, snf-11,
zfp-1, obr-3, gbb-1, dct-1, pkc-1, nhx-5, F10E7.9, hlh-30, sox-3, avr-14, unc-14, dhcr-7, unc-41, syd-1, ldb-1, unc-2, ehs-1, let-526, ccb-1, unc-129, daf-4, dyc-1, vab-3, unc-76, ceh-38,
rcan-1, mef-2, pac-1, elt-6, lgc-39, gar-3, aex-3, ins-1, lgl-1, tag-180, C17H11.6, mec-2, snx-27, ptp-3, rnp-1, plc-1, unc-43, lin-59, ckr-2, egl-30, unc-94, acy-1, unc-103, rga-6, unc-73,
cmk-1, ksr-1, daf-1, jph-1

Set: positive regulation of MAP kinase activity (GO:0043406)
